microRNA set: TORC2 complex (GO:0031932)
Species: Homo sapiens
Database: miEAA, GO Annotations indirect mature

microRNAs (83):
- hsa-miR-6509-5p
- hsa-miR-4525
- hsa-miR-149-3p
- hsa-miR-3927-5p
- hsa-miR-6842-5p
- hsa-miR-6859-5p
- hsa-miR-181b-5p
- hsa-miR-155-5p
- hsa-miR-3125
- hsa-miR-144-3p
- hsa-miR-6883-5p
- hsa-miR-4728-5p
- hsa-miR-6732-5p
- hsa-miR-6785-5p
- hsa-miR-3124-3p
- hsa-miR-6752-5p
- hsa-miR-7111-5p
- hsa-miR-384
- hsa-miR-4472
- hsa-miR-6841-5p
- hsa-miR-99a-5p
- hsa-miR-202-5p
- hsa-miR-26b-5p
- hsa-miR-4447
- hsa-miR-93-5p
- hsa-miR-1-3p
- hsa-miR-744-5p
- hsa-miR-496
- hsa-miR-18a-5p
- hsa-miR-92b-3p
- hsa-miR-502-5p
- hsa-miR-8069
- hsa-miR-30a-5p
- hsa-miR-654-5p
- hsa-miR-497-5p
- hsa-miR-16-5p
- hsa-miR-193a-5p
- hsa-miR-337-3p
- hsa-miR-500b-5p
- hsa-miR-196b-5p
- hsa-miR-6825-5p
- hsa-miR-101-3p
- hsa-miR-1292-5p
- hsa-miR-7110-5p
- hsa-miR-520c-3p
- hsa-miR-1275
- hsa-miR-5010-5p
- hsa-miR-8062
- hsa-miR-3685
- hsa-miR-6747-5p
- hsa-miR-4326
- hsa-miR-375-3p
- hsa-let-7c-5p
- hsa-miR-153-5p
- hsa-miR-27b-5p
- hsa-miR-128-3p
- hsa-miR-5698
- hsa-miR-335-5p
- hsa-miR-6769b-5p
- hsa-miR-224-5p
- hsa-miR-3188
- hsa-miR-4723-5p
- hsa-miR-142-3p
- hsa-miR-625-5p
- hsa-miR-8079
- hsa-miR-34a-5p
- hsa-miR-99b-5p
- hsa-miR-362-5p
- hsa-miR-218-5p
- hsa-miR-3160-5p
- hsa-miR-100-5p
- hsa-miR-373-3p
- hsa-miR-4665-5p
- hsa-miR-125a-5p
- hsa-miR-6769a-5p
- hsa-miR-98-5p
- hsa-miR-3916
- hsa-miR-1245a
- hsa-miR-92a-2-5p
- hsa-miR-541-3p
- hsa-miR-31-3p
- hsa-miR-199a-3p
- hsa-miR-6870-5p
